Gene set: 18849563-SuppTable5b
Species: Homo sapiens
Database: Harmonizome dataset GeneSigDB Published Gene Signatures
Study: PMID:18849563
Link: http://genesigdb.org/genesigdb/signaturedetail.jsp?signatureId=18849563-SuppTable5b
Set type: PubMedID
Association: gene-PubMedID associations by PubMedID of publication reporting gene signature
Measurement: association by data aggregation

Genes (74):
- ABHD6 (abhydrolase domain containing 6, acylglycerol lipase)
- ADAMDEC1 (ADAM like decysin 1)
- ADCYAP1 (adenylate cyclase activating polypeptide 1)
- AMIGO2 (adhesion molecule with Ig like domain 2)
- ANKRD6 (ankyrin repeat domain 6)
- APBB2 (amyloid beta precursor protein binding family B member 2)
- APOBEC1 (apolipoprotein B mRNA editing enzyme catalytic subunit 1)
- ARHGEF12 (Rho guanine nucleotide exchange factor 12)
- ATXN3 (ataxin 3)
- AUNIP (aurora kinase A and ninein interacting protein)
- BUB1 (BUB1 mitotic checkpoint serine/threonine kinase)
- CHRNB3 (cholinergic receptor nicotinic beta 3 subunit)
- COL10A1 (collagen type X alpha 1 chain)
- CR1 (complement C3b/C4b receptor 1 (Knops blood group))
- DLC1 (DLC1 Rho GTPase activating protein)
- EI24 (EI24 autophagy associated transmembrane protein)
- ELP1 (elongator acetyltransferase complex subunit 1)
- GOLGA8B (golgin A8 family member B)
- GPR52 (G protein-coupled receptor 52)
- GTF2H2C (GTF2H2 family member C)
- H2AJ (H2A.J histone)
- HHEX (hematopoietically expressed homeobox)
- HMGN3 (high mobility group nucleosomal binding domain 3)
- HPGD (15-hydroxyprostaglandin dehydrogenase)
- IFT20 (intraflagellar transport 20)
- IGHG1 (immunoglobulin heavy constant gamma 1 (G1m marker))
- IL24 (interleukin 24)
- KANK3 (KN motif and ankyrin repeat domains 3)
- KIT (KIT proto-oncogene, receptor tyrosine kinase)
- KLHDC10 (kelch domain containing 10)
- KLHL22 (kelch like family member 22)
- KPNA1 (karyopherin subunit alpha 1)
- LARP7 (La ribonucleoprotein 7, transcriptional regulator)
- LGALS8 (galectin 8)
- LMAN1L (lectin, mannose binding 1 like)
- LRP5 (LDL receptor related protein 5)
- LTBP4 (latent transforming growth factor beta binding protein 4)
- LUC7L3 (LUC7 like 3 pre-mRNA splicing factor)
- MCUR1 (mitochondrial calcium uniporter regulator 1)
- MECP2 (methyl-CpG binding protein 2)
- MIR568 (microRNA 568)
- MS4A1 (membrane spanning 4-domains A1)
- MTARC2 (mitochondrial amidoxime reducing component 2)
- MYT1 (myelin transcription factor 1)
- NAA35 (N-alpha-acetyltransferase 35, NatC auxiliary subunit)
- NSMCE4A (NSE4A component of SMC5/6 complex)
- NT5C1B-RDH14 (NT5C1B-RDH14 readthrough)
- PGA5 (pepsinogen A5)
- PNISR (PNN interacting serine and arginine rich protein)
- PPP1R3C (protein phosphatase 1 regulatory subunit 3C)
- PPP3CC (protein phosphatase 3 catalytic subunit gamma)
- PTCH1 (patched 1)
- PYHIN1 (pyrin and HIN domain family member 1)
- PYROXD1 (pyridine nucleotide-disulphide oxidoreductase domain 1)
- QKI (QKI, KH domain containing RNA binding)
- RBBP6 (RB binding protein 6, ubiquitin ligase)
- RCBTB1 (RCC1 and BTB domain containing protein 1)
- RHOT1 (ras homolog family member T1)
- RUNX1T1 (RUNX1 partner transcriptional co-repressor 1)
- SEPHS1 (selenophosphate synthetase 1)
- SH3GL3 (SH3 domain containing GRB2 like 3, endophilin A3)
- SLC12A3 (solute carrier family 12 member 3)
- SLC2A3 (solute carrier family 2 member 3)
- SOX4 (SRY-box transcription factor 4)
- SPAM1 (sperm adhesion molecule 1)
- TNFSF18 (TNF superfamily member 18)
- UBTF (upstream binding transcription factor)
- WBP4 (WW domain binding protein 4)
- ZNF177 (zinc finger protein 177)
- ZNF204P (zinc finger protein 204, pseudogene)
- ZNF23 (zinc finger protein 23)
- ZNF248 (zinc finger protein 248)
- ZNF302 (zinc finger protein 302)
- ZNF44 (zinc finger protein 44)
